# Senior-Loken syndrome 5

Organism: Rattus norvegicus
Source: Rat Genome Database disease ontology annotations
Evidence codes: ISO sequence orthology

A Senior-Loken syndrome that has material basis in homozygous or compound heterozygous mutation in the IQCB1 gene on chromosome 3q13.

Genes annotated directly (1):
- Iqcb1 (IQ motif containing B1): ISO from CTD; ISO from OMIM; ISO from ClinVar PMID:15723066; 1 more

Identifier: DOID:0061279
Synonyms: SLSN5
Parent terms: is a Senior-Loken syndrome
